# Mononeme

Organism: Homo sapiens
Source: Harmonizome dataset COMPARTMENTS Text-mining Protein Localization Evidence Scores 2025
Set type: cellular component
Association: protein-cellular component associations from automated text-mining of biomedical literature
Measurement: association by text-mining

Genes (65):
ROM1, SUB1, SEL1L2, MST1R, ZNF395, SHLD1, HM13, NEK4, TRAPPC3, LAGE3, MBTPS1, DHFR, KDELR1, STX12, SCFD1, HLA-E, OXSM, MXRA8, SPAG6, VPS45, STX16, GOLGA4, PRKG1, POLDIP3, NME2,
SCAI, BSG, TCF20, SEL1L, HSPA4, YKT6, MBTPS2, TAMALIN, ADGRL3, CSE1L, STX5, HYOU1, VWA1, STX6, VPS29, ST8SIA2, SNX1, VPS26A, MYO5C, GGT1, SERPINF2, RAB1A, CTSC, GPBAR1, RAB6A,
MYO5B, SERPINH1, EPS15, DHFR2, RAB5A, SORT1, TYMS, AMPH, GSTM1, VPS35, CD200, MYO5A, SEC61A1, KCNJ11, ALDH7A1

Link: http://amigo.geneontology.org/amigo/term/GO:0070074
